Organism: Gallus gallus
Source: Gene Ontology annotations
Aspect: biological process
Evidence codes: IEA electronic annotation; ISS sequence or structural similarity

Genes annotated directly (2):
- LHX1 (LIM homeobox 1): involved in, IEA; ISS
- DIEXF (digestive organ expansion factor homolog (zebrafish)): involved in, ISS

Genes annotated directly: involved in, IEA (4):
PAFAH1B1, RBM19, PLCB1, B4GALT5

Further genes annotated to more specific terms (3):
- PITX2 (paired like homeodomain 2)
- OSR1 (odd-skipped related transciption factor 1)
- RACK1 (receptor for activated C kinase 1)

GO term: positive regulation of embryonic development
Any process that activates or increases the frequency, rate or extent of embryonic development.
Identifier: GO:0040019
Synonyms: up regulation of embryonic development; up-regulation of embryonic development; upregulation of embryonic development
Parent terms: is a regulation of embryonic development; is a positive regulation of developmental process; is a positive regulation of multicellular organismal process
Regulates: positively regulates embryo development
Child terms with annotated genes: positive regulation of dermatome development (1); positive regulation of gastrulation (3)
